# survival motor neuron spinal muscular atrophy

Organism: Homo sapiens
Source: Harmonizome dataset DISEASES Text-mining Gene-Disease Association Evidence Scores
Set type: disease
Association: gene-disease associations from automated text-mining of biomedical literature
Measurement: association by text-mining

A spinal muscular atrophy that is associated with the survival of motor neuron protein. (Human Disease Ontology, DOID_0060160)

Genes (40):
- SMN2 (survival of motor neuron 2, centromeric)
- NAIP (NLR family apoptosis inhibitory protein)
- SMN1 (survival of motor neuron 1, telomeric)
- VRK1 (VRK serine/threonine kinase 1)
- MAP1B (microtubule associated protein 1B)
- ZPR1 (ZPR1 zinc finger)
- HEXA (hexosaminidase subunit alpha)
- PEX1 (peroxisomal biogenesis factor 1)
- GTF2H4 (general transcription factor IIH subunit 4)
- FKTN (fukutin)
- SCO2 (synthesis of cytochrome C oxidase 2)
- TGFB1 (transforming growth factor beta 1)
- IGHMBP2 (immunoglobulin mu DNA binding protein 2)
- GJA5 (gap junction protein alpha 5)
- ROM1 (retinal outer segment membrane protein 1)
- CKMT1A (creatine kinase, mitochondrial 1A)
- CKMT2 (creatine kinase, mitochondrial 2)
- HTN3 (histatin 3)
- CKMT1B (creatine kinase, mitochondrial 1B)
- GBE1 (1,4-alpha-glucan branching enzyme 1)
- GPR162 (G protein-coupled receptor 162)
- CKB (creatine kinase B)
- CA3 (carbonic anhydrase 3)
- SYP (synaptophysin)
- SGCD (sarcoglycan delta)
- ACTA1 (actin alpha 1, skeletal muscle)
- SLC1A3 (solute carrier family 1 member 3)
- CKM (creatine kinase, M-type)
- SGCA (sarcoglycan alpha)
- HEXB (hexosaminidase subunit beta)
- OGT (O-linked N-acetylglucosamine (GlcNAc) transferase)
- FOXP2 (forkhead box P2)
- SLC1A2 (solute carrier family 1 member 2)
- GRB2 (growth factor receptor bound protein 2)
- SCN5A (sodium voltage-gated channel alpha subunit 5)
- PMP22 (peripheral myelin protein 22)
- PKLR (pyruvate kinase L/R)
- DNAH8 (dynein axonemal heavy chain 8)
- GRP (gastrin releasing peptide)
- PKM (pyruvate kinase M1/2)
